20194811-Figure1c
Homo sapiens, Harmonizome dataset GeneSigDB Published Gene Signatures

Study: PMID:20194811
Link: http://genesigdb.org/genesigdb/signaturedetail.jsp?signatureId=20194811-Figure1c
Set type: PubMedID
Association: gene-PubMedID associations by PubMedID of publication reporting gene signature
Measurement: association by data aggregation

Genes (45):
ZNF875, OR51I2, ZNF507, SNX29P2, MAGEA5P, KLHL23, ADHFE1, MPDZ, BMS1P4, PRKAB2, CDRT4, SOX5, DRC8, WDR27, DSTN, SYNE1, STXBP4, ZNF608, BMPR1A, AFDN-DT, ZDBF2, ZNF250, OR7E13P, CDC42BPA, CTAGE4,
SEC61A2, OR2C1, ADGRA3, FAM27E5, DPY19L2P1, ZNF512, CHD6, CUBN, THRB, CYP4F30P, SLC26A5, OR2A7, PATJ, AHI1, KIAA1328, ING5, OFD1, FRY, MTURN, TTLL7
